# ROCK1/Rock1

Organism: Mus musculus
Source: PTMsigDB
Category: kinase substrate sites curated by PhosphoSitePlus

Substrates and sites (8):
- Diaph3 (diaphanous related formin 3): S1070; T1061
- App (amyloid beta precursor protein): S655
- Pard3 (par-3 family cell polarity regulator): T830
- Marcks (myristoylated alanine rich protein kinase C substrate): S152
- Krt5 (keratin 5): T160
- Cnn3 (calponin 3, acidic): S293; S296
- Vim (vimentin): S72
- Fhod1 (formin homology 2 domain containing 1): T1174
